Organism: Homo sapiens
Source: Harmonizome dataset Pathway Commons Protein-Protein Interactions
Set type: interacting protein
Association: protein-protein associations from low-throughput or high-throughput protein-protein interaction data
Measurement: association by data aggregation

Genes (27):
CALM1 CAMK2A CCL19 CCL21 CCR10 CDKN1A CSNK1A1 CXCR3 CXCR5 EEF1G FGF2 FKBP1A MAPK1 MAPK3 NFATC2 NFATC3 NOS3 ONECUT1 PPP3CB PRKCA PRKCB PRKCD PRKCG PTK2 PTK2B
RASGRP2 SPHK1

Gene list: CXCL13
chemokine (C-X-C motif) ligand 13. B lymphocyte chemoattractant, independently cloned and named Angie, is an antimicrobial peptide and CXC chemokine strongly expressed in the follicles of the spleen, lymph nodes, and Peyer's patches. It preferentially promotes the migration of B lymphocytes (compared to T cells and macrophages), apparently by stimulating calcium influx into, and chemotaxis of, cells expressing Burkitt's lymphoma receptor 1 (BLR-1). It may therefore function in the homing of B lymphocytes to follicles. [provided by RefSeq, Oct 2014] (NCBI Entrez Gene Database, 10563)
Link: http://www.ncbi.nlm.nih.gov/gene/10563
